Organism: Homo sapiens
Source: ChEA3 tissue library, pancreas
Content: genes co-expressed with the factor in samples of this tissue

Co-expressed genes (300):
AC006509.7, RP13-93L13.2, AC000367.1, SPATA4, AC138517.6, RPL10P3, CTSLP2, RPL21P135, TERB1, GPR83, LRRC37A5P, HSP90AB7P, AC063976.7, CTC-543D15.1, RP3-499B10.3, SLC60A2P1, SHLD2P1, GAPDHP39, ZNF726, AC010886.2, RP11-179A10.2, BCORP1, AC002429.5, CPEB1, ZNF286B,
ZNF90P1, EEF1A1P31, LGI1, RP11-154D6.2, TDRD12, PEAK3, NOX4, TEDDM1, KRT8P48, C10orf67, NANOGP1, ANKUB1, TMPRSS11B, RP1-34L19.1, RP11-123C21.2, MS4A2, AC144530.1, NDUFAF4P2, ZNF577, MTND4P30, RHOXF2B, RP11-483G21.3, RP3-337H4.6, ZNF99, RP11-15G8.1,
DMBT1L1, RP11-386I23.1, ANKRD45, ZNF492, MKRN9P, ZIM3, RP11-362F19.2, AC005281.1, AC083899.1, PLD5, RP11-354K4.1, GSTT4, MEIOC, GRM7, ZG16, STAR, GSDMA, KIAA1210, CNDP1, ASGR1, RP11-24B13.2, OR1AB1P, EYA1, RP11-358L22.2, H2BC26,
MS4A10, AMY1A, CDC20B, B3GAT2, AKNAD1, LCA5L, RPL3P7, FKBP1C, RNASEH1, CCNB3P1, RPL5P17, RP11-805L22.2, TMEM239, RP11-119F7.3, RP11-694O4.1, SLC36A2, RPS4XP1, FFAR2, BTBD7P1, CTD-3006G17.2, ZNF230, ACTBP8, LRTM1, KB-1980E6.2, ENO4,
NIFKP4, ACTG1P9, ANKRD30B, LYPD4, TNIP3, SYCP1, RP11-480I12.9, CTA-242H14.1, UBTFL11, RP5-994D16.11, RPS6P21, RP11-34P1.1, CFAP107, PCDHB1, FAM124A, RBM17P4, CDIN1, ERCC4, DCLRE1C, RP11-466F5.9, AC016712.1, HMGB1P39, WBP2NL, CCN6, RP11-473P24.2,
BMS1P8, GPLD1, CNR2, IL5RA, ASMT, RHOXF2, AICDA, RP11-112N23.1, ZYG11A, RP11-809N15.3, ABC7-42418200C9.1, RPL7P36, NME9, BCDIN3D, RP11-484L7.1, RPS4XP2, SDR16C6P, RP1-296G17.3, LRRC10, RP11-628J14.1, KASH5, RPL7P10, AC005480.1, PPIE, GSTA9P,
RRN3P1, RP11-157G21.2, ARHGAP42P4, LLNLF-187D8.1, FAM76A, VDAC1P8, RP11-146N23.1, RPS3AP5, CRIPTO, IBA57, SDAD1P1, CALN1, RPL21P10, RP11-561B11.1, SCYL3, CTD-2542C24.14, RP11-163G10.2, RP4-814D15.2, SPMIP2, RP11-451G4.2, MOBP, KIAA0825, ALG14, SHCBP1L, PPIL6,
MAEL, RP11-367G18.2, ZNF969P, ANKS1B, RP11-382D8.5, ASZ1, LRRC9, RFTN1P1, RPL35AP33, FRG2, RP5-961K14.2, MMACHC, LRRC4C, RNASEH2B, KLLN, PPIAL4G, SLC35G5, EIF2S2P5, SCRG1, MTND1P10, SRMP2, RP11-383G6.4, GDPGP1, RAD52, TMEM117,
ADAM5, CACNG2, RP11-494M8.1, DUXAP7, AC009967.3, RPL23AP48, ZNF566, RP11-503N18.5, DLX6, RPL6P21, HMGB3P5, CRB1, RP11-531F16.3, RP11-290L7.5, MYO3B, CCDC148, PPM1D, PGBD4, RND2, CT55, RP11-113I24.1, MIR9-1HG, SLC24A2, RP11-129B9.1, CIMIP5,
GLDN, RP11-428G5.7, CIBAR1P1, RP11-334E6.2, TMEM210, NDUFAF7, SERBP1P1, RP11-532L16.1, ZNF285, NPM1P33, ZNF688, POU5F1B, TMEM105, FGF8, MYOG, FAM74A4, TRIML2, UBTFL9, NPM1P39, AC091493.1, CSF2RA, HTATSF1P1, NPM1P14, ARHGAP42P5, MAS1,
AC073055.2, RPS2P45, SYCP3, RPL23AP19, RP11-490K7.4, ZNF284, RP5-859M6.1, ELOCP22, RP11-462L8.2, PMCHL1, FAM110D, HEPACAM, GABBR2, RAMAC, NPM1P11, RHD, NAP1L1P2, AC008686.1, RGSL1, ZSCAN4, AC017078.1, GPATCH2, CTD-2568A17.1, RP11-346I3.2, AC073264.10,
BCL10, POTEH, RP11-43P5.1, ZNF723, PPHLN1, CTC-559E9.13, CYCSP35, CYP1A2, RP11-364M6.1, ERVFRD-1, HSP90AB3P, DNAJB5P1, TEX56P, RP11-318G8.2, RPL7P26, OFCC1, CCDC170, AFMID, CCR4, AC004386.4, TUBBP2, TBR1, CCNDBP1, C1orf174, ZNF100

Transcription factor: MIXL1 (Mix paired-like homeobox)
